# GOBP_COMPLEMENT_ACTIVATION_GZMK_PATHWAY

Organism: Homo sapiens
Source: MSigDB 2026.2.Hs, GO biological process

complement activation, GZMK pathway

Members (12):
C2 C3 C4A C4B C5 C6 C7 C8A C8B C8G C9 GZMK

Exact source: GO:0160257
